Organism: Homo sapiens
Source: miEAA, NPInter mature

microRNAs (37):
- hsa-miR-106b-3p
- hsa-miR-205-5p
- hsa-miR-431-5p
- hsa-miR-302e
- hsa-miR-519d-3p
- hsa-miR-372-3p
- hsa-miR-20b-3p
- hsa-miR-10b-3p
- hsa-miR-381-3p
- hsa-miR-373-3p
- hsa-miR-491-3p
- hsa-miR-4319
- hsa-miR-377-3p
- hsa-miR-129-5p
- hsa-miR-27b-3p
- hsa-miR-300
- hsa-miR-125b-5p
- hsa-miR-10a-3p
- hsa-miR-520e-3p
- hsa-miR-520f-3p
- hsa-miR-218-1-3p
- hsa-miR-320b
- hsa-miR-520d-5p
- hsa-miR-532-3p
- hsa-miR-520b-3p
- hsa-miR-93-3p
- hsa-miR-520a-5p
- hsa-miR-219a-5p
- hsa-miR-302b-3p
- hsa-miR-520c-3p
- hsa-miR-526b-3p
- hsa-miR-1271-3p
- hsa-miR-106a-3p
- hsa-miR-302a-3p
- hsa-miR-302d-3p
- hsa-miR-125a-3p
- hsa-miR-423-5p

microRNA set: NONHSAG001180
